# SMC3 (part 4 of 4)

Organism: Homo sapiens
Source: Harmonizome dataset ENCODE Transcription Factor Targets
Set type: transcription factor
Association: target gene-transcription factor associations by binding of transcription factor near transcription start site of gene
Measurement: transcription factor DNA-binding by ChIP-seq

structural maintenance of chromosomes 3. This gene belongs to the SMC3 subfamily of SMC proteins. The encoded protein occurs in certain cell types as either an intracellular, nuclear protein or a secreted protein. The nuclear form, known as structural maintenance of chromosomes 3, is a component of the multimeric cohesin complex that holds together sister chromatids during mitosis, enabling proper chromosome segregation. Post-translational modification of the encoded protein by the addition of chondroitin sulfate chains gives rise to the secreted proteoglycan bamacan, an abundant basement membrane protein. [provided by RefSeq, Jul 2008] (NCBI Entrez Gene Database, 9126)

Genes, continued:
APOL6, POLR3B, NLRC3, TMEM273, ARL5A, RCC1, MIR760, PRKCI, PRSS56, MFN1, DLGAP2, RABGGTB, MIR3960, CCDC61, PRKAG2, CNNM4, LDLRAP1, METTL13, LOC100288911, GPD2, CYP3A4, SPMAP1, RAP1GAP, CEP152, RHNO1,
CD69, SRARP, CREBRF, CRHR1, RAB7A, GLT8D1, MC3R, CAMSAP1, CERCAM, MEP1B, CDKN2C, RETREG1, NYAP1, LATS2, NINJ1, CD276, BSPRY, MIR2278, LOC100289473, DOC2B, INO80C, ANXA4, FAM149B1, RAPGEF5, KRT34,
MLLT10P1, EBP, NKAPD1, RNF207, ING4, AQP5, HGD, DKK4, CERT1, GCGR, ATAD3A, MATN3, ADAMTS12, INO80E, ATP6AP2, LINC00261, MON1A, SNORC, CA1, LRIG3, IL1RAPL2, GSN, PLA2G7, LTB, FOXRED2,
MRPL45P2, CCT6A2P, CPSF3, MPND, CCND1, LHFPL6, ALOX12B, MAN1A2, FBXO31, RNF169, RAB40C, CCDC51, DTNB, EXOC6, LOC100507377, FOXQ1, LRRC45, LAMB2, LAMP2, CBX7, NANS, RAD17, FBXO38, IL10RA, MAPRE3,
MED9, FMNL1, CPVL, CCDC47, BRD1, NENF, RUMY4, MIR4738, GPR158, LOC155060, GLIPR1L1, HYCC1, INTS6, GREB1L, GRIN2A, FAAP24, BRIX1, PPARD, PKN3, ANKRD13D, NCBP2, DUSP12, H4C11, HBE1, IST1,
OPRL1, BCL2, ENPP5, GOLGA8B, RBM6, KLF4, CYTH2, MOGS, MARCKSL1, NSUN5, PKN2, MIR766, FIG4, DDX27, FNBP4, FATE1, HSP90B1, GRIK3, MIR1245B, ADGRV1, DNAJC9, ADSS2, RBM18, CCDC9, NLE1,
GSTO1, POLE3, ZNG1C, CNTN5, HECA, PRRT3, GPR85, ARMCX5-GPRASP2, LGALSL, ABCB8, DPP10, CD83, RASA3, MINK1, IL19, LMNA, DRC9, CACNG6, EPO, BLTP2, GP1BB, FOSL2, ITPRIP, CAPZA2, PEX11B,
ING1, PYY, GTF3A, CLCN2, EMC1, MIR4437, ADAT2, GDPD1, ACSL5, MARCKS, FAM111A, HES7, PILRA, MINPP1, PADI2, CCSER2, RCBTB2, MTERF2, RFC1, NGDN, LRRC10B, RASSF4, GJA1, MIR1207, ALG5,
PAXIP1, PCDHB3, LOC100507577, CFAP299, AGL, RANBP6, GPR19, GIT1, FLVCR1, MIA3, EID2B, CNNM3, OAT, FBXO21, FAXC, EPC1, CD55, MORC2, ARHGEF11, CRIPT, AJM1, EIF3A, REXO4, LDB1, NHEJ1,
CPO, EXO1, DTYMK, PABPC1, IGSF3, QTMAN, MIR4724, CASP5, AK4, FAM110C, DDA1, RNASE2, ADCYAP1, RBM28, JPX, KCNE1, NDUFA5, NUDT1, GPR88, DRC2, NOL8, HSF2, CYCS, GOLIM4, LOXL3,
PMAIP1, KHDRBS1, FDX2, LINC00189, MANBAL, MARVELD2, MARCHF2, AK1, NFYB, C2CD5, P3H3, POGZ, RHOB, FDPS, F8A1, B3GAT3, CAMK1D, MYCNOS, HADHA, CDKL3, ATP5MC1, NTS, NKAIN3, CRISPLD2, HEATR3,
GLB1L3, CHTF8, YJU2, LOC554206, DNAJC4, LOC257396, KIAA1191, ARB2A, RAB43, MYCN, SANBR, CADPS, KLHL40, DLAT, PURG, EMC6, HES1, MAD2L2, FGF19, MRPL19, PITHD1, MGARP, PLCXD2, ACYP2, ALK,
IGF1, FN3KRP, CLDN1, CIITA, PTPN11, ABHD3, DIS3, BRD9, IGFBP7, C7orf25, LRATD2, GATC, KRTAP20-1, CCNE2, SVBP, CAMK2D, MIR5100, POLR2D, CSDE1, MAP3K1, NCCRP1, LRP4, CDS2, DNAJA4, ISY1-RAB43,
GPATCH3, CDCA2, AIMP2, CTXN1, MIR4677, ACTBL2, IL3RA, LOC644656, CIMAP1A, PANK1, HEATR6, ALG8, PRPS2, AZGP1, MMRN1, FRMD6-AS1, CT83, H2AC15, CSRP2, MIR376C, FAIM, KLHL22, CEP70, MTRFR, TMEM94,
MESD, DHRS12, INSR, BLZF1, ANGEL2, PPFIBP1, ACAT2, DMBT1, NOC3L, NRSN1, ACSS2, C11orf24, FGD2, PRP4K, GPT2, CCNH, H3-3B, ITPR1, PTBP2, MIR484, DUSP4, LETM2, GCKR, PINK1, MIR4279,
GYG2P1, KCTD19, PSORS1C2, NEIL3, IRF5, ENO1, RAET1G, MFAP3L, MIA2, PAM16, MMADHC, ITGA8, ACAP3, MIR103A2, NDUFA10, CENPP, MED28, MIR933, PNP, LOC283335, CDC20B, ENTPD6, HNRNPA3, RAB30, FTHL17,
FLJ13224, HNRNPM, NOL9, MIR4743, PNPO, CMBL, ABCA17P, HSD17B7, COMMD7, HCFC1R1, CHGB, MIR23A, NPLOC4, ORAI1, PPEF2, PFN1, MUL1, NEFH, MED13L, SLC60A2, MTM1, NGLY1, PELI1, ALKAL2, ADAMTS1,
BAIAP2L1, EVA1B, NDUFS5, MRPL24, COG6, NDUFA2, BICDL3P, MARCHF6, ATF7, MXRA8, NECAP1, PARD3, FAM66B, PRR5L, PIK3AP1, GUSBP5, PXMP4, KYAT3, GAB3, PTP4A2, PRKCA, MYLK4, MRPL23, HES2, C19orf48P,
PAFAH1B1, PTGER4, PRICKLE2, CXorf38, LUC7L, AGO3, DYNLRB2, IKZF1, DCAF15, ADGRG3, CERS4, CPT2, CENPS-CORT, LOC286359, NDUFAF6, CRAMP1, DBNL, RNF26, GBX2, CD14, BRPF3, ADGRF2P, CDK12, PRR16, RAB8B,
IRF4, ABCC1, CNN3, KIAA1549L, MED10, NCAM2, NUSAP1, LOC100130417, DNASE1L2, MPLKIP, ALPK1, C14orf93, LOC100505666, CERS3, MIR1915HG, APOL4, IGSF1, RDH14, HDDC2, OBI1, NUCB2, IL17A, PLIN4, AKR1C2, ANGPTL8,
MAT1A, CASP9, PRLHR, DYNLT1, KISS1, MIR3591, CD28, ANXA9, PTPN7, MIR3150A, FYTTD1, KLF6, MRM1, POLA1, PLOD1, DOCK9, RIIAD1, MCM7, RNF168, MIR4314, NPBWR1, MEMO1, DNAI7, HMGXB4, KBTBD7,
CELF3, RCSD1, NDUFB2, ITGA4, NMRAL2P, KRABD4, MIR589, DCDC1, GLB1L, MPZL1, C1QTNF1, NBPF1, ATP6V0B, AMZ2, CD22, POLDIP3, QRFP, LOC100507564, HOMEZ, NAPG, PRR15, PHETA1, DIS3L2, COA1, MIR187,
IFT80, AP2M1, MIR4276, RFT1, REEP4, DNAJA3, PSPH, PMEL, PXK, CROCC, HAUS2, NECAB3, ARHGAP33, RIC8A, BCAR1, PELI2, DIMT1, SELENOH, ESRRA, LONRF1, MIR4317, NFKB1, MRPL10, GRM8, FH,
PSMD4, PRKCD, AREL1, LRRK1, PFDN6, NME7, CHRNB4, API5, FUNDC1, COLGALT1, OSER1, HDGFL3, BNC1, HSF1, FNDC1, KDM2A, HNRNPAB, RTRAF, IK, HLA-DOB, BMPER, PRDX2, LOC100506368, RGP1, POLR3F,
NAGK, FAM133B, DHX57, MIR499A, ATP6AP1, PIF1, HCFC2, LOC100287944, GUSBP4, CNPY4, NXPH3, LRRC27, NEDD9, CYB5A, NFKBIZ, GBA1LP, GPR39, JAK2, OGDH, KCNG1, MIR4659A, KIFC1, RBM19, MIR33B, KYNU,
MIMT1, HTR5A, ESF1, PIMREG, LINC01551, PFN4, GOLGA1, EFCAB11, PPIB, FAM161A, MIR663B, NPR1, C15orf40, CLCC1, MIR936, DENND1A, RNF10, CYB561D2, GRWD1, MFSD2B, ESPN, FAM20C, GRK3, FAM241A, HMGB3P1,
NCR2, LPAR5, B3GNT4, CETN4P, NEU3, FAM114A1, CEP112, BCL2L12, CELF1, OR13J1, CLDN2, PRPF3, ABHD8, MRGPRE, FAM120AOS, HAUS4, MMACHC, ADAM10, RGN, CDC42EP2, ICAM2, LOC100287042, ALOX5, CARD16, CAMKK1,
IKZF3, MAGEA4, ACTRT3, ARHGAP30, FGF8, OC90, CENPS, KLHL38, CLNS1A, FOXP4, LYN, EPS8, KCNA7, OCIAD1, DNAJC13, PCGF2, MEX3A, ANGPTL2, CHRM1, MIR3199-1, ANAPC16, NOP10, NSMF, PLK3, ALDH1B1,
PGAP2, DNTTIP1, DPY30, ANKRD13B, LSR, MIR4750, DCTN2, HNRNPA2B1, FAM66D, PGS1, ATL1, BSDC1, PSMD1, PSMA1, NABP2, PMM2, NFU1, MTRF1L, EEF1E1-BLOC1S5, CACNA1S, ACTR3C, ATRX, P2RY6, CIMAP2, HEY2,
MIR210, CDK14, PCDHA9, DIAPH1, CDCA5, OGT, PI4K2B, DOCK4, PHTF2, MAMLD1, ARL6, FAM76B, IGSF22, MRPS10, G6PC3, GATAD1, HAL, HSFY2, DDOST, FBN1, HTR1D, ITM2A, CCDC25, CCNYL1, NAPEPLD,
PRORSD1P, OR2L13, ING5, HAO2, FOXE1, GPR157, MZT1, RHEBL1, HPDL, OSTF1, LAMP3, FAM114A2, ALS2CL, MTSS2, LY75-CD302, MTMR12, LRRC4C, RELCH, LTO1, MIR591, ICA1L, PDZD8, CLDND2, FRMD3, NPY4R,
H2BC13, ORC6, ACVR1B, MIR4666A, DDX20, KLRC2, KIF5C, CLEC4G, OLFML3, LOC100506314, OSCAR, ABRACL, NAA10, MIR26B, AQP8, ANKRD44, DGCR2, KCND2, RASGEF1C, LAMP1, IGFBP3, COMMD9, NAGA, GCA, ORC4,
ACVR2A, FBXO4, PRKRA, MERTK, CCDC42, RLIG1, MIGA1, LOC100288069, LOC200772, NUB1, FHIP1A, PCBP4, MIR3614, RNF151, EEIG2, MIR429, MTHFR, PLEKHG5, ENO1-AS1, LOC100505918, CNNM1, CD244, DRC8, MYO1E, N4BP2,
DEK, GLTPD2, C1GALT1C1, DYNC1I2, RAPGEF3, ACER2, ACRV1, CCR10, AGO2, PSMD5, MCRS1, AMIGO2, KLHL28, ATG16L1, RNF150, PTPRK, CTSA, CTSZ, HOGA1, CCT2, MKRN2, CD209, CA8, EWSAT1, IER3IP1,
CD6, PLEKHG2, HSPA12A, RARS1, DCUN1D3, MAEA, ASCC3, EGR1, CPS1, DNAH1, AK7, MIR100HG, PLPP1, GUCD1, FLJ42351, CDKL2, ZFTRAF1, ATG9A, IRF2BP2, RBFA, CFL2, HERPUD1, PHACTR4, INHBE, LOC100506083,
ATXN7L2, GOLM2, CHMP2B, RFC5, PTGR2, GLIS2, CDYL2, CASP6, ANKK1, HNRNPR, CHMP2A, DNM1L, LCN2, NECTIN3, MRPL52, EXTL2, MEX3D, CREG1, CALHM2, MBTPS1, NOP2, LRRC20, MIR142, MIR600, CCDC77,
GAL3ST1, NFKBIB, MIR3191, CSHL1, GPATCH4, DMPK, FAM222B, FBXO8, MAPT, DVL2, LOC91450, C1orf216, KIAA1328, IRF3, CBS, RGS2, RBAK-RBAKDN, NPFFR1, CSNK1G2, LSM14A, MTERF1, ASAH2, GCOM1, LOC284080, AAA1,
LMLN, LOXL2, FOXF1, JRK, FAM47E-STBD1, PSG5, BRD3, ARRDC5, LOC63930, DMRTA1, EPOR, BORCS8-MEF2B, FEM1C, CHRM4, LOC100652770, CYP4F3, FLNC, AGPAT5, MIR4530, RITA1, BICRA, LRP5L, ARMC6, C19orf12, GABARAPL1,
LAP3, GNAZ, ETV3, RNF113A, NUF2, INCA1, APOA1, LPCAT2, RAD1, FAM174C, DNAJB6, PIGL, FITM2, SACK1E, MAIP1, LDHB, MIR1250, PLEKHA4, NUCLEOLIN, LOC100130093, ERO1A, CRYBG3, KHNYN, ITGB4, NARS1,
SOFU1, MARK1, KPNA7, PTRHD1, MICAL3, MAGEA8, DPH2, CCDC174, ATRN, NTNG1, PIEZO2, MINDY1, PRR34, DPYSL5, NTF4, LRCH1, CDC42SE1, DIP2C-AS1, NRG1, ARL6IP4, ADSL, BMS1, RBM15B, PBK, MLXIPL,
FLYWCH2, CLN8, NEXMIF, CYP4F2, MAGT1, EIF2A, MRPS30, MTHFD2L, FBXW8, BICDL1, CSPP1, LOC285740, DEPDC1, ATP8A1, CWF19L1, LINC00471, RHEB, B4GALNT1, PLXNB1, H2AJ, BNIP3, MIR200A, CDKN2D, C8orf74, GPR148,
CAMSAP2, DENND11, AKAP10, PAF1, NFKBIL1, MIR4426, AQP1, LYZL6, PLIN3, GFER, KCNF1, DOCK6, CMTR2, MCUB, EZR, GMFB, PIGV, GLCE, DRAM1, CDKL4, PLPP6, GPR156, NRCAM, METTL2B, ARK2N,
STN1, LIN54, BPTF, MDH2, C3, MAP1LC3A, IFT52, MTRF1, GTF2E2, CCNF, AIG1, MIR4435-2, HS3ST1, C20orf204, NUDT16, CACNB1, C2orf42, AIPL1, EMG1, MIR193B, CSTF2T, BAG4, HSPA4, RBM43, FBXO36,
MICALL2, AVPI1, RBM22, MYO15B, CLDND1, MIR1245A, DGKQ, NUP210L, PYGM, ANGPT1, LOC647323, H4C16, EDARADD, BRAT1, KCNV1, FAM50A, CEACAM6, CCDC125, NME8, ARSA, KRR1, CMTM7, ERCC6L2, OR3A4P, PRC1,
FNDC4, LINC03033, EXT2, EXOSC8, PAGR1, NLRC4, RASSF8, BTF3, CXCR3, RAD18, CEACAM1, JMJD1C, DYRK1A, CEP57L1, GRIK2, GMPR2, CX3CL1, CPNE2, MRFAP1, MIR3678, CT45A6, IKBIP, NEK2, FGR, ANKIB1,
CREBBP, ARL2, PPCS, LETMD1, B3GNT9, AP3D1, FAAH2, MIR4470, TEX55, GPAA1, NDUFB1, RFX7, BBS1, NUDC, ACD, POLH, ATG12, MAGEF1, AKAP7, FPGT, PRDX6, DHCR24, BCL2L1, FKBP9, LCE3A,
NEUROG2, DHTKD1, GLUD2, EFHC2, CPEB3, FUBP1, GLA, MXI1, DCP1A, NCKAP1L, CXCL3, LOC100289656, ANO3, APOO, CYB5R4, MFF, DENND4A, MEIOB, MGAT4B, KAT8, NUDCD3, C6orf120, MIR155, RNF125, GPR15,
NRROS, DAGLB, MCUR1, NREP, GRIFIN, CCT7, RAB22A, FBXO6, FBXL13, NHP2, MRGPRG-AS1, CCDC180, HNRNPH1, DISP2, RNF115, IREB2, ERAP1, RABL6, FSIP1, MAP2K4, RNASEK, EBI3, MAP4K3, PSEN2, PKP3,
KHDC1, QPCT, CCL4, BABAM1, ADRB3, ADGRE2, NIPBL, CHCHD7, SLC9A3-OT1, RABEPK, E4F1, CMPK2, MCIDAS, HERPUD2, MCMDC2, LCK, HNMT, PTCH2, EEF1E1, ISM1, NFIC, ANXA2, NOP14, HERC3, MASTL,
LOC100506548, CEP55, GLYR1, PRNT, ATP5ME, MGC16275, HPN, ADAMTS17, C10orf120, CDKN2A-AS1, H2BC15, EME1, EEF1AKMT1, BRME1, APOB, NBPF15, DENND3, LY6E-DT, PAK2, PSAPL1, HTT-AS, NKX3-2, PRPF4, COMT, ID3,
ZNF22-AS1, ABTB1, LOC148413, CIBAR2, ARFGAP2, CCDC14, ATP6V1E1, FKBP5, LINC00515, KIF3C, EED, IRX3, BORCS5, POFUT1, IFNW1, ABCG1, PCDHGA4, EPAS1, DUSP8, MIR4515, PARP10, PLCD1, CEP41, MOXD2P, HFM1,
PCDHGB5, CFAP97D1, SLC66A3, RFX1, CCDC24, ENGASE, ETV6, PLA2R1, PPP2R5A, PDK2, POM121C, RBFOX2, PRSS50, LLGL1, FKBP10, GBGT1, GPR65, MIR3928, ACP6, LMBR1, CCL17, MARS2, NAB2, FLACC1, LRRC58,
CYBB, CYP3A5, AMN, IFT27, CYTL1, NCOA6, NEDD4, C8orf58, AGAP1, NPTN, PTEN, RAC1, LRRTM1, FAM199X, MTHFD1, ENOX2, PKN1, EFEMP2, ENO4, APOL2, C1QTNF12, NSMCE2, LRP12, ITGB5, MGAT5B,
BZW2, PRKN, GAREM2, CFAP157, CTU2, ERRFI1, ENO2, IL13, MIR130A, PPP1R15B, MYL6B, ANKS4B, IFFO1, ANKRD11, ABCG8, MORC2-AS1, GALNT14, OGFOD3, NACAD, LRP1, PPP2CB, FKTN, ABCA15P, MAMSTR, HEG1,
OR3A1, RFX3, EML4, NPR2, PRDX5, KBTBD4, ARHGAP25, FBN2, KEAP1, KCNK4, PHLDB2, METTL9, OSBPL10, HSD17B4, DEFB119, GIN1, RAD9B, HSPA5, MOCS3, CMTM6, KCNQ1OT1, HIBCH, IFITM1, EXTL3, CD44,
LOXHD1, LYSMD3, RECK, LOC100289495, PPAT, HIVEP2, DDIT4, HTR1B, CEP76, LOC339593, ADAM12, MIR659, MKNK1, LOC81691, FAM86FP, OR6S1, CDK2AP1, LGALS9, LDHC, PRPF38B, CNOT1, LOC100129518, H3C1, PBXIP1, MYRF-AS1,
MIR3646, MAGI2, FRS2, MIR4471, LOC100507053, OLMALINC, MIR4443, KLF3, H3-3A, LRRC61, KHDRBS2, ASTE1, MDFI, ZBED11, CCNB2, GBA2, PWP1, GTF2F1, HIRIP3, REEP1, GPATCH1, DTD2, LOC100379224, EXOC8, MYO1H,
GCNT1, PROSER2, COMMD2, FEM1A, ANAPC5, ATP8B2, KATNA1, H1-3, GCN1, KRT40, ESCO2, KCNH2, ARSI, DLL4, LHX1, BMX, ETFDH, ELOVL4, FLJ37035, DBIL5P, HRCT1, MAGIX, FAM162A, PPP6R2, KCNH8,
FLYWCH1, CLHC1, NPRL2, GEM, LENG1, DHRSX, PHACTR3, FAM111B, ABHD4, PKNOX1, EDA, PPP1R36, HLA-DOA, H4C1, DDX51, PI16, POLR3H, FCHO2, CYSTM1, LINC02908, PAPLN, ARMCX5, PHF12, BLOC1S3, MIR4309,
AHI1, RASSF7, MIR3618, MYZAP, ARHGEF28, PORCN, PCGF3, AKR1C1, NVL, FAM171B, RAB18, BRS3, CYP51A1, CCNL2, CCDC102B, CES1P1, ANO10, KAZN, DNAJB11, MED14, NCSTN, MINDY2, HOXA4, DERL3, ITGAX,
CARD11, MIF, MIR4674, RUMY1, POLD4, CYP46A1, CRYBG1, GPRC5A, CEACAM8, DAZAP1, CACNA2D3, NTHL1, RBAK, ADD3, ARL14, FOXA2, ATMIN, COL25A1, PLEKHH3, AQP7, OR12D3, RBM26-AS1, BOD1, CASP8, GJC3,
IQCE, OSBPL7, ENTPD8, DDX41, MRPS12, GID4, PDE3A, CRTC3, CENPN, NPY1R, KLHL11, LY6G6E, LENG8, OSCP1, C8A, NRXN3, NDUFC1, ABLIM3, KAT6A, C1D, HIP1, POLR2B, CNP, ETV1, CDHR3,
FGA, DEDD, LINC00313, LAMTOR2, MROH6, PHKG1, EVC, CYP26A1, DOCK10, H2AC11, FES, GYPC, OR4S1, MRPL44, MAPK12, ALB, IPO13, BBOF1, PSEN1, MFSD1, NIPA1, RBM12, MIR4767, IRAK1, MIR4493,
BUD13, ARPP19, RCN1, CAGE1, LOC100506844, HNRNPH3, POLR2I, MUCL1, DPEP3, GARIN5A, BATF, GMCL1, PPM1M, PRIMPOL, PCDHGA7, AKAP13, GID8, DCTN4, QSOX1, RAB3A, MAP3K14, PNO1, PEX12, IRF7, MIR4646,
L3MBTL3, CCDC82, NDUFS2, APRT, EPPIN, DDN, PDCD4, EMC2, NISCH, DMAP1, DENND4B, IDI1, LINC00479, CCDC171, OSBPL8, MCM3AP, APMAP, RCOR3, RAB11FIP1, HMG20B, LRRC47, PAQR5, CDT1, JADE2, ARHGAP22,
CLIP2, ACVR1C, FBXO32, LINC00339, IL20RA, CCS, HHIPL2, MIR3074, PCMTD1, MIR1469, LXN, CSPG4, PAX9, LZIC, MAP3K9, FRA10AC1, C5orf34, ARF3, ARRDC1-AS1, ASPHD1, CNOT4, NRXN1, RB1, DRG1, RAD51AP2,
CDHR4, NELFE, MOSMO, FBXO24, MIR320B1, RIPK2, PEX5, MIPOL1, MIR3184, GLCCI1, MAN2B2, DEPDC5, FARSA, EFNA5, MIR2276, PPP1R3G, PROS1, FAM86HP, CCDC117, CITED4, MBNL3, COQ3, PVT1, PKLR, MIR1908,
MED15, JUND, NUP62, CASQ1, GHDC, CECR3, NLRP8, FYB2, PPP1R3F, KMT2A, NFATC2, GARIN1A, PGC, PARP12, CPLX3, ORMDL2, ELOVL7, PON2, GPR137C, BRF2, ACSF3, MIR9-2, PPA2, ANGPTL6, MPHOSPH6,
DERL2, RNF19B, DARS2, ATN1, NELFB, FAM131B, DYM, MYO1C, PNRC2, KRTAP10-7, CCT6A3P, POFUT3, CCP110, DISP1, INTS2, OPA1, BRD4, BCAP31, MIR3142, BCL6B, MED17, MAF1, LUZP1, FBL, BORCS7,
PAAF1, MAGED1, OXSM, RASL11A, ARHGEF26-AS1, HAGH, BHLHE41, EPOP, LOC93622, PMFBP1, DEMA1, MRAS, C11orf52, MCF2L-AS1, MAPK11, GDAP1, PSMA4, MSTO1, RASAL2, DISP3, FOXJ2, INPP5F, CXCL16, POU4F2, ATP5MG,
PNPLA7, C9orf78, RABGEF1, NEURL2, CACNB2, CENPV, MAFK, KRAS, RBKS, MAP3K3, PYCR3, MOSPD3, LTC4S, LONRF2, NETO2, ANKMY1, ENOSF1, RGS14, PARP2, CASP7, ARHGAP5, DPYSL3, PSMC4, NAGS, PSMA6,
GAA, MIR300, KLF13, ISG20, CD9, RALGAPA2, EIF1AD, IGF2, FYN, CHIT1, NOXA1, SINHCAF, PLXDC1, PIAS3, GOLT1B, BCL2L15, MOV10, OMP, CDH24, LGALS8-AS1, AKAP9, BACC1, CFAP410, KAT6B, PPARA,
PUS7, MYOZ1, COX16, DNAJC22, KCNN4, GFM1, ERAP2, FTCDNL1, FBXL14, MBNL1, KDM1A, CEP95, PMS2P5, PPM1H, FBRSL1, PPP2R3B, CRLS1, PPIF, CTDSPL2, NTF3, F7, PSMB5, SNU13, LOC100499489, NTRK1,
KYAT1, LOC100272217, DCC, PAX6, HOOK2, MIR549A, DKFZP434J0226, PER2, CTSH, C3orf62, KLHL15, DHX15, JMJD8, MYBPC3, PIWIL3, MIR647, MIR181A2HG, MND1, QSOX2, ATP6V0C, TEKTIP1, ATF3, CLEC2D, PHF6, CDCA7L,
MAPK15, LINC02902, PSD4, IP6K1, LATS1, PCBP2, ITSN1, DDI2, DDX1, PRPF18, IGFBP4, PLEKHM3, MIR4466, LOC100128993, GNG3, FAM8A1, EIF2B5, AVPR1A, RBM45, NMD3, SLF1, DENND2C, CLTC, LIG1, EMC9,
ARAP2, PEPD, C1orf141, TRMO, PLAC8, APBB2, FHDC1, PRR11, P2RX1, PGAP3, MIR4727, ANKRD1, PLXND1, FAM177B, DAB2, MIR21, RASGRP2, CHMP6, CSN1S2BP, ELAC2, NOTCH2NLA, LINC01555, PPME1, PCDHGA12, EXOC2,
FRMD4B, EPS15L1, GIMAP4, CHERP, EID2, CETN3, EEF2KMT, POM121, MARF1, CMTM4, MED13, CCER1, EEPD1, TSPOAP1, MIR3157, CRYGN, RNASE1, DXO, GDF1, PTBP3, NAMPT, PGRMC2, LZTR1, AVIL, NKAIN4,
ASCC1, MOGAT3, C16orf54, ALG10B, INCENP, MSI2, ENAH, CMAHP, H4C4, BACE1, ERBB4, MIS12, GPR108, CCN2, MIR7-3, COX6A1, PFKFB3, RALGDS, RHOD, BET1L, BUB3, APOH, CAMP, MIR3692, CBLB,
CSGALNACT1, MRPS18A, ARFRP1, CRAT, MYH10, PSMG4, CIMAP1B, CYTH4, FGFBP2, GALNT13, ARHGAP29, CADPS2, DDX39A, IRGM, COL6A2, MPRIP, HPR, ERV3-1, BAX, REST, SPINDOC, CCDC80, COL4A3, LRRC75A, COL9A3,
PIK3CB, BBS2, NUDT21, FGF13, MIR3148, ALOX12P2, LUC7L2, GSDMD, RABIF, EXOSC9, DNMT3L, MIEF2, IGF1R, ITPKA, PAICS, RIPOR2, MIR4734, ANKRD18DP, RNF220, LIF, ABCF2, NOXO1, PHIP, CUBN, SMIM26,
MPC1, DNAJC5B, RHOBTB1, KCTD7, LOC400927, PCBD1, PARP3, LIAT1, RIDA, AKR1A1, IRGQ, DHDDS, IL22RA2, CHST3, MAP3K7, LEMD2, JOSD2, INO80B, POLRMT, DALRD3, MVD, PSIP1, EIF4EBP3, CLIC4, PRSS57,
MIR3912, CTPS2, MX2, PPRC1, AAMP, ECT2L, ASIC1, PRDM9, ANKRD12, P2RX4, ACACA, METTL23, COL8A1, CA14, CHADL, ETAA1, EPHA1, HSD17B10, RAMP3, MRPS23, NDUFA3, RAB32, RHBDD1, MALAT1, RAB5IF,
PCYOX1L, LTV1, ANK2, COL5A1, KRTAP5-10, RCAN1, B3GNT2, MTHFD1L, AARSD1, MAVS, UQCC4, GINS3, CEP162, PKDCC, ARPC3, CATSPER2, DLGAP1, PHB1, CENPU, CATSPERD, GEMIN6, LRRC23, PISD, BRIP1, STEEP1,
C1GALT1, INTS4, DNAJC11, HPGD, NEXN, ACAT1, DCLRE1C, MIR3196, PLOD2, NCMAP, CPSF4L, C1orf56, CDC40, CHRAC1, PIEZO1, MRPL3, EHD3, CDADC1, GIMAP2, RAD52, OST4, CCNP, MRPL40, RARS2, DNAJB12,
COPB1, CYFIP2, DCAF17, MIR4291, C1S, PCSK7, INVS, CD86, MIR1205, PPP1R3B, NDST3, INPP5A, KLC4, KDELR2, IBA57, HSPB2-C11orf52, CNKSR1, C11orf96, PUSL1, ANKRD50, MTR, CYBA, NMRAL1, PPIC, QKI,
METTL3, C16orf90, ABCD1, DDX56, C1RL-AS1, EPB41L4B, ASIC4, DIPK1A, AHCYL1, KLHL5, C11orf65, INKA2, HELZ2, H6PD, CCL27, DHX16, HPS1, MIR4287, DHRS4L1, TLCD3A, PIGB, ANAPC11, NRXN2, MYNN, CA5A,
PARN, EXOC1, CCDC73, PRR23A, HOTAIRM1, CLCA2, ASAP1-IT1, CLIC1, COL4A2, FAM229B, COX5A, LINC00518, MIR4269, LOC100506023, RCAN3AS, MIR1185-1, LOC388942, MRPS34, PCDHB11, ITGA1, SMIM29, LDLR, IDE, MEIS2, LINC00472,
FRG1, LBH, PROX1, GGPS1, INPP5B, LRRC56, EMC3, PRH1-PRR4, KIF20B, HS3ST2, MLST8, LINC02872, PUS1, FBXO45, CCDC85A, NUP93, RASGRP1, FAM201A, MSRA, ISCA2, CHD3, DCAF8, MORC3, CCNC, PGAM1,
PCDHB17P, DLG3, MIR4710, ARHGAP11A, LRRC41, GRB2, HMMR, CCDC86, MMGT1, RCBTB1, CHMP3, BORCS6, GGCT, RALY, KCNJ18, CES1, C8orf76, ADO, FANCC, EAPP, ORC5, FKBP8, BLVRA, PIGC, F13B,
PIK3R2, CHURC1, APIP, EOMES, GALNT3, GUSB, ECE1, MMP28, RFC2, MED16, DYNLL2, C2CD3, METTL22, ERCC5, RFX5, PXT1, CD52, LOC100288181, KPNA4, CPNE7, ATXN7L3, C11orf68, CHMP4A, HSH2D, EPM2A,
GPR132, ARPC4, PKHD1, COG2, RAB14, KLC2, FAM167B, PRMT3, ACAD9, CDK5R1, DYRK1B, GNB1L, LSM11, AOX1, RNF224, DTL, MIR4695, DET1, PRTG, IZUMO4, MIR155HG, COX7B, CALCB, CUL9, NDOR1,
ASPNAT, ARHGAP26, PPP1R27, MED18, IL12B, CNTNAP2, MTFR2, IL17RE, GNAI3, NCR3LG1, DIXDC1, LYAR, PCMT1, ENDOG, KCTD3, OARD1, DNAJC24, BTBD1, ATP1A1-AS1, C3orf52, BMS1P4, C6orf89, HSD17B1, MRFAP1L1, PPP1R9B,
CHN1, IFT43, LYRM1, LDHAL6B, MIR22HG, CDKN2AIP, BLOC1S1-RDH5, DEPDC4, CENPL, MIR1282, MAP3K21, LARP4B, PRICKLE1, MIR4655, LOC642236, GSTK1, BOP1, FAM110B, PSMC6, PTGS2, MIR759, KCNJ6, GIMAP7, LYPD6, GPATCH8,
MIR1224, ADD1, MDP1, HPCA, PALMD, CDCA4, MTNR1A, GINM1, NUFIP1, PJVK, MIR670, MPST, MMS19, ELF5, SHTN1, MKS1, GABPB2, ANKHD1-EIF4EBP3, CNTROB, PSMB2, LINC00309, TMEM267, MOB1B, ASNS, NRF1,
ALG1L1P, NTN3, PNPT1, ZNG1E, FOSB, FERRY3, CCDC87, CAPN15, FZD4, EGLN3, CCDC175, MIR1292, LOC143666, FASTKD1, CLPP, GAS2L1, KHK, BIN1, ADCK2, CDK16, ACBD3, IL1B, CABP2, COQ4, MAP6D1,
ADPRH, BLCAP, ID2, HDAC5, LDB3, CHCHD2, RFFL, PDE7B, CC2D1B, LRRC66, BRAF, MBOAT1, CCDC167, MIR3167, CFAP20, PCDHGB1, F11R, MMP15, NDE1, CDC45, EDN2, PCNA-AS1, RBBP4, METTL21A, BLVRB,
MIR1281, CD58, GALNT4, RELA, EXOC3, LUC7L3, DORIP1, C4BPB, MZT2A, HDDC3, ZNF875, ESPL1, BAZ1A, NPR3, CHRNB2, ARMH3, ABAT, EHD1, FBXW9, BCAS2, NFATC4, FAM86C2P, MICU2, C3orf18, RFPL4B,
PCSK1, MIR1323, MAP4K5, POLR3K, BCRP2, NEMF, PSMD14, ANKRD10, ATP6V0E2, UQCC6, BEX5, DDB2, GRB14, IQGAP2, CSNK1A1, FCMR, LOC100506585, BTN2A2, C10orf105, ATP2B4, GDPGP1, MELTF, KLRC4-KLRK1, KLHL35, HPX,
ASCL4, CYP2S1, MTARC2, PPFIA3, PLCH2, PFDN2, MED22, ANKRD34A, EEF1B2, FMNL3, BRI3, LOC439994, MCPH1, DPP4, NEURL3, AURKAIP1, NRDC, GNAI2, CMPK1, CZIB, PA2G4, LIG4, EDEM2, ACTN1, ANKRD28,
PTTG1, NRTN, PUS10, C18orf63, LYPLA2, COA6, SAMTOR, ILK, NRARP, ADAMTS16, NMB, JADE1, MIR3150B, MSANTD4, FURIN, COQ5, AFP, ACTR1A, DGKD, PROZ, CTNNBIP1, B4GALT6, ETS2, MMP16, ITGAL,
PLXNA1, BICDL2, IER5, LRRTM4, GOT1L1, LTBP1, ACOT11, CCAR2, PDRG1, CLPTM1L, PTK6, MVB12A, HS6ST1, POLK, CBLN2, MIR184, PSPC1, EIF4G2, CDH12, ARFGEF1, OPRD1, MBL2, INAFM1, SLC33A2, CYB561A3,
KIF9, EEFSEC, PWWP2A, B4GALT7, HTR1A, AKTIP, IRX5, CXorf66, CES2, APOOL, MEIS3, GINS1, GHRL, DNAJC15, ESPNL, C1QTNF9, MDM2, SLC66A1, RGMB, NSMAF, SIRAL1, C5orf15, ATAD3B, MIR23AHG, PRSS21,
P2RY10, CDK2, BCLAF1, EPX, GIGYF1, HSPBAP1, MATN4, CBX3P2, ELL, BIRC3, PLPP3, MESTIT1, MECP2, ARPC1B, PPT1, CAP1, GPR37L1, LOC113230, MRPS27, ITGA6, HNRNPU, OAS3, CC2D1A, LSM5, HECTD3,
HSPA6, FBXO44, ERLIN2, RMP64, NBR2, LY75, CPPED1, AGAP11, ABCG4, ASIC5, ARHGAP23, PEX13, NPAS4, APAF1, PCDHB16, EPM2AIP1, DDR2, PREP, PACS2, ATF2, MIR4712, NIT2, MRTO4, PDF, JPH2,
LOC284950, CAHM, FTLP10, OLR1, OCSTAMP, MRPS5, KCNRG, LINC00235, ASB13, ICOSLG, HS3ST5, RAB11FIP2, ARID2, CYB561D1, CHSY1, PARD6B, PRXL2A, GABRA5, PRUNE1, IBTK, CFH, PTMA, OR11H4, ISOC1, MRPL43,
LOC100132111, CNTLN, MOCS2, ENKD1, BBOX1, PDZD9, CRYM, DENND5B, C5, COMMD6, EIF6, DDX39B, AGAP2, MIR4294, PHRF1, EXOG, FSD1L, LYPD3, GADD45GIP1, MAGED2, PTAR1, WASHC4, ARL14EPL, DAP3, CALB1,
FGL1, ADGRB1, HGSNAT, PLLP, RICTOR, FCRL4, DNAH7, HSD17B14, RAP2B, MIR378D2, CHCT1, COL19A1, NAP1L1, FAM171A1, OR52N4, AP3M1, PDHA1, RGL2, POLR2F, CDCA3, FAM241B, CEP135, FAM32A, H3C11, LOC100505549,
GHRLOS, OS9, COMMD1, PNPLA4, MAGEB2, MCAM, MIR4698, CRNDE, DDX42, GALC, ALS2, CT62, PTPRF, CHPT1

Link: http://www.ncbi.nlm.nih.gov/gene/9126
